# detection of chemical stimulus involved in sensory perception of smell

Organism: Rattus norvegicus
Source: Gene Ontology annotations
Aspect: biological process
Evidence codes: IBA biological aspect of ancestor; IDA direct assay; IEA electronic annotation; ISO sequence orthology; ISS sequence or structural similarity

The series of events involved in the perception of smell in which an olfactory chemical stimulus is received and converted into a molecular signal.

Genes annotated directly (9):
- Or5an1 (olfactory receptor family 5 subfamily AN member 1): involved in, ISO
- Or1a1 (olfactory receptor family 1 subfamily A member 1): involved in, ISO
- Olr59 (olfactory receptor 59): involved in, ISS; ISO
- Cngb1 (cyclic nucleotide gated channel subunit beta 1): involved in, IEA; ISO
- Slc24a4 (solute carrier family 24 member 4): involved in, IEA; ISO
- Gucy2d (guanylate cyclase 2D): involved in, IBA; ISO
- Or6a2 (olfactory receptor family 6 subfamily A member 2): involved in, IDA PMID:10781022; IDA PMID:11100145; IDA PMID:19101476; IDA PMID:20608641; 4 more
- Or4e2 (olfactory receptor family 4 subfamily E member 5): involved in, IBA; IEA; ISO
- Or2c1 (olfactory receptor family 2 subfamily C member 1): involved in, IBA; IEA; ISO

Genes annotated directly: involved in, IBA (141):
Csprs LOC120093079 Olr1092 Olr1102 Olr1585 Olr1877 Or10a2 Or10a3 Or10a4 Or10a48 Or10a49 Or10a5 Or10aa3 Or10ab4 Or10ac1 Or10ag2 Or10ag54 Or10ag57 Or10ag58 Or10ag59 Or10ag59b Or10ah1-ps1 Or10ak11 Or10ak13 Or10ak14b
Or10ak7 Or10ak7b Or10ak7e Or10ak7f Or10am5 Or10c1 Or10d1b Or10d1g Or10d3 Or10d4 Or10d4b Or10d4c Or10d5j Or10g1b Or10g3 Or10g3c Or10g9 Or10g9b Or10h28 Or10j2 Or10j3b Or10k2 Or10s1 Or10u3 Or10u3b
Or11n2 Or12d17 Or12d2b Or12e1 Or12e10 Or12e13b Or12e14 Or12e8 Or12e9 Or12j2b Or12j4 Or12k7b Or12k8 Or13c25 Or13c3g Or13c7b Or13f5 Or13j1 Or13n4 Or13n4b Or13p10 Or13p3 Or13p5 Or13p8b Or13p9
Or1r1 Or2a14 Or2a20 Or2a25 Or2a5 Or2a57 Or2a7 Or2aa1 Or2ag18 Or2ag2 Or2ag20 Or2ag2b Or2ah1 Or2aj4 Or2aj4b Or2ak4 Or2ak5 Or2ak5b Or2ak5d Or2ak5e Or2ak6c Or2ak6e Or2b11 Or2b2 Or2b4
Or2d2 Or2d36b Or2d3c Or2d4 Or2f1b Or2f2 Or2g25 Or2g7 Or2h1 Or2h15 Or2h1b Or2h2 Or2h2c Or2j3 Or2k2 Or2n1j Or2r3b Or2t1 Or2t35 Or2t44b Or2t45 Or2t47 Or2t47e Or2t48d Or2v1
Or2v2 Or2w1c Or2y11 Or2y14 Or2y15 Or2y16 Or2y1c Or2y1h Or4e1 Or5v1b Or6aa1b Or6ae1 Or6k8 Or6n1 Or6p1 Or6y1

Genes annotated directly: involved in, IEA (1116):
AC107331.1, ENSRNOG00000064353, ENSRNOG00000066038, ENSRNOG00000066602, ENSRNOG00000067327, ENSRNOG00000069156, LOC100912028, LOC102554388, LOC102555599, LOC103691839, LOC120093759, LOC120093836, LOC120094362, LOC120094365, LOC120094366, LOC120095328, LOC120098956, LOC120100835, LOC120101452, LOC120101681, LOC134484036, LOC134484821, LOC134484903, LOC134484904, LOC134486299,
Olfr1177, Olfr1350, Olfr164, Olr1024, Olr1052, Olr1057, Olr1088, Olr1090, Olr1093, Olr1096, Olr1143, Olr1177, Olr1191, Olr1198, Olr1214, Olr1271, Olr1400, Olr1428, Olr1433, Olr1451, Olr1454, Olr1469, Olr1471, Olr1481, Olr1493,
Olr1500, Olr1505, Olr1520, Olr1537, Olr1563, Olr1564, Olr1571, Olr1610, Olr1675, Olr1720, Olr1869, Olr193, Olr220, Olr271-ps1, Olr35, Olr36, Olr385, Olr387, Olr440, Olr5, Olr520, Olr551, Olr621, Olr623, Olr655,
Olr673, Olr703, Olr716, Olr726, Olr765, Olr906, Olr908, Olr920, Olr936, Olr943, Olr947, Olr951, Olr952, Olr990, Or10a3c, Or10aa1, Or10ab5, Or10ag52, Or10ag52b, Or10ag54b, Or10ak14, Or10al27, Or10al4b, Or10al4c, Or10al5b,
Or10al6, Or10al7, Or10d1, Or10d5, Or10g1, Or10g6, Or10h1, Or10h1d, Or10j27, Or10j3, Or10j5, Or10j7, Or10n7, Or10p1, Or10p1l1, Or10p22, Or10q1, Or10q12, Or10v1, Or10v9b, Or10w1, Or10w3, Or10x1, Or10x1b, Or10z1,
Or11a4, Or11g2, Or11g24, Or11g26, Or11g26b, Or11g27, Or11h23b, Or11h4, Or11h4c, Or11h4d, Or11h6, Or11l3, Or11m3, Or12d13, Or12d14, Or12d14b, Or12d14c, Or12d2, Or12e7, Or12j2, Or12j3, Or12j5, Or12k5, Or12k7, Or13a1,
Or13a18, Or13a18b, Or13a18c, Or13a19, Or13a19b, Or13a19c, Or13a23, Or13a25, Or13a26, Or13a26b, Or13a26c, Or13a27, Or13a27b, Or13a27c, Or13a27d, Or13a27e, Or13c3, Or13c3c, Or13c3e, Or13c3f, Or13c7, Or13c7c, Or13c7d, Or13c7e, Or13c9,
Or13d1, Or13e8, Or13f5l1, Or13g1, Or13l2, Or13m2, Or13p4, Or14a257, Or14a257b, Or14a257c, Or14a257d, Or14a258, Or14a260, Or14c39, Or14c39b, Or14c40, Or14c43, Or14j1, Or14j10b, Or14j15, Or14j3, Or14j3b, Or14j3d, Or14j3e, Or14j5,
Or14j5b, Or14j5c, Or14j5e, Or14j6, Or14n1, Or14p1, Or1a1b, Or1aa2, Or1ad1, Or1ad5, Or1ad6, Or1ad8, Or1af1, Or1ak2, Or1b1, Or1d2, Or1e1, Or1e16, Or1e16d, Or1e18, Or1e1c, Or1e1d, Or1e1e, Or1e1fl1, Or1e20b,
Or1e21, Or1e21b, Or1e22, Or1e23, Or1e25, Or1e26b, Or1e27, Or1e27b, Or1e28, Or1e31, Or1e32, Or1e33, Or1e34, Or1e35, Or1e35b, Or1f19, Or1f19e, Or1f19f, Or1f20, Or1f20b, Or1f20d, Or1f20e, Or1f21, Or1f21b, Or1f21c,
Or1f27, Or1f28, Or1f29, Or1f29l1, Or1f30, Or1f31, Or1f32, Or1f33, Or1f45, Or1i2, Or1j1, Or1j10, Or1j12, Or1j12b, Or1j13, Or1j13b, Or1j13c, Or1j14, Or1j15, Or1j15b, Or1j16, Or1j16b, Or1j19, Or1j20, Or1j21,
Or1j22, Or1j4, Or1j8b, Or1l4, Or1l4b, Or1l8, Or1m1, Or1n1, Or1n1b, Or1n2, Or1o1, Or1o11, Or1o11c, Or1o2, Or1o2b, Or1o2c, Or1o2e, Or1p1, Or1p1e, Or1q1, Or1s2, Or1x2, Or1x2b, Or1x2c, Or1x2d,
Or2a51, Or2a52, Or2ab1, Or2ad1, Or2ag1, Or2ag13, Or2ag16, Or2ag16b, Or2ag17, Or2ag19, Or2ag19b, Or2ak4c, Or2ak4f, Or2ak5f, Or2ak6b, Or2at1, Or2bd2, Or2d2b, Or2d3, Or2d36, Or2f1, Or2g1, Or2i1, Or2l13, Or2l13c,
Or2l5, Or2m12, Or2m13, Or2n1, Or2n1e, Or2n1el1, Or2n1h, Or2n1i, Or2n1k, Or2n1l, Or2n1n, Or2p2, Or2q1, Or2r11, Or2r3, Or2t26, Or2t29, Or2t43, Or2t44, Or2t45b, Or2t47d, Or2t48, Or2t6, Or2v2b, Or2v2c,
Or2w1, Or2w2, Or2y12, Or2y13, Or2y1d, Or2y1e, Or2y1g, Or3a1, Or3a1e, Or3a1f, Or3a4, Or4a15, Or4a15b, Or4a2, Or4a47, Or4a66, Or4a66b, Or4a68, Or4a69, Or4a70, Or4a71, Or4a72, Or4a73, Or4a77, Or4a77b,
Or4a77c, Or4a77d, Or4a77e, Or4a78, Or4a80, Or4a81, Or4b1, Or4b13b, Or4b1c, Or4b1d, Or4c1, Or4c10, Or4c102, Or4c104, Or4c105, Or4c105b, Or4c107, Or4c108, Or4c108b, Or4c109, Or4c109b, Or4c10b, Or4c11, Or4c110, Or4c111,
Or4c112, Or4c112b, Or4c114, Or4c115, Or4c116, Or4c117, Or4c117b, Or4c12, Or4c120, Or4c121, Or4c122, Or4c123, Or4c124, Or4c124b, Or4c125, Or4c127, Or4c129, Or4c15, Or4c15b, Or4c29, Or4c3, Or4c31, Or4c31b, Or4c31c, Or4c31e,
Or4c35, Or4c3e, Or4c52, Or4c58, Or4c99, Or4d10, Or4d10c, Or4d11, Or4d2, Or4d2b, Or4d5, Or4d6, Or4e5, Or4f14, Or4f14d, Or4f14e, Or4f14f, Or4f15, Or4f47, Or4f4a, Or4f4b, Or4f5, Or4f52, Or4f53, Or4f53b,
Or4f54, Or4f56, Or4f57, Or4f58, Or4f59, Or4f6, Or4f60, Or4f60b, Or4f61b, Or4f61d, Or4f62, Or4f6b, Or4f7, Or4f7b, Or4f7c, Or4g16, Or4g17, Or4g7, Or4k1, Or4k15, Or4k15c, Or4k1l1, Or4k2, Or4k35, Or4k36,
Or4k37, Or4k42b, Or4k44, Or4k45, Or4k46, Or4k48, Or4k48b, Or4k49, Or4k5, Or4k50, Or4k51, Or4k52, Or4k6, Or4k77, Or4l1, Or4m1, Or4n4, Or4n5, Or4p18, Or4p18b, Or4p19, Or4p20, Or4p22, Or4p22d, Or4p22e,
Or4p23, Or4p4, Or4p7, Or4p8, Or4q3, Or4s2, Or4x11, Or4x11c, Or4x13, Or4x5, Or4x6, Or4z4, Or51a10, Or51a25, Or51a25b, Or51a25bl1, Or51a39, Or51a41, Or51a42, Or51a7, Or51a7b, Or51aa2, Or51ab3, Or51ac3, Or51af1,
Or51ag1, Or51ah3, Or51b17, Or51b4, Or51b4b, Or51b6, Or51b6b, Or51d1, Or51e1, Or51f1, Or51f1f, Or51f1g, Or51f2, Or51f23c, Or51f4, Or51f5, Or51g1, Or51g2, Or51h1, Or51h5, Or51i1, Or51i2, Or51k1, Or51k2, Or51k7,
Or51l1, Or51l14, Or51p1, Or51q1, Or51q1d, Or51q1e, Or51r1, Or51s1, Or51t1, Or51v14, Or51v8, Or51v8b, Or52a20, Or52a20l1, Or52ab2, Or52ab2b, Or52ab4, Or52ac1, Or52ad1, Or52ae10, Or52ae7, Or52ae7b, Or52ae8, Or52ae8b, Or52b1,
Or52b2, Or52b4, Or52d1, Or52d13, Or52e15, Or52e15b, Or52e15c, Or52e18, Or52e19, Or52e2, Or52e3, Or52e4, Or52e5, Or52e51, Or52e5b, Or52e7, Or52e8, Or52e8b, Or52h1, Or52h2, Or52h7, Or52h9, Or52i2, Or52j3, Or52j3b,
Or52k1, Or52k2, Or52l1, Or52l1b, Or52m1, Or52m2, Or52n1, Or52n1b, Or52n2, Or52n20, Or52n2b, Or52n2e, Or52n2f, Or52n3, Or52n4, Or52n4c, Or52n4d, Or52n4e, Or52p1, Or52p2, Or52r1, Or52r1c, Or52s1, Or52s19, Or52s1b,
Or52s20, Or52s6, Or52w1, Or52x1, Or52z12, Or52z13, Or52z14, Or55b10, Or55b4, Or56a3b, Or56a5, Or56b2, Or56b2b, Or56b2k, Or56b6, Or56b6b, Or5a1, Or5a21, Or5a3, Or5ac15, Or5ac19, Or5ac21, Or5ac22, Or5ac23, Or5ac23b,
Or5ac24, Or5ac25, Or5ae1, Or5ae2, Or5af1, Or5af1b, Or5af1c, Or5ak22, Or5ak24, Or5ak25, Or5ak4, Or5al1, Or5al5b, Or5al7, Or5an10, Or5an1b, Or5an6, Or5an9, Or5ap2, Or5ap2b, Or5aq1, Or5aq1b, Or5aq1d, Or5aq6, Or5aq7,
Or5aq7b, Or5ar1, Or5as1, Or5au1, Or5b100, Or5b102, Or5b104, Or5b104b, Or5b105, Or5b106, Or5b107, Or5b109, Or5b113, Or5b114, Or5b116, Or5b116b, Or5b12, Or5b123, Or5b123b, Or5b124, Or5b12b, Or5b17, Or5b21, Or5b24, Or5b3,
Or5b95, Or5b95l1, Or5b96, Or5b99, Or5bb12, Or5be3, Or5bh3, Or5bs2, Or5c1, Or5d14, Or5d14l1, Or5d18, Or5d20, Or5d35, Or5d37, Or5d40, Or5d41, Or5d41b, Or5d45, Or5d46, Or5d47, Or5e1, Or5g24, Or5g25, Or5g27,
Or5g27b, Or5g28, Or5g29, Or5g9, Or5h17, Or5h17b, Or5h17c, Or5h18, Or5h24, Or5h24b, Or5h25, Or5h25b, Or5h25d, Or5h26, Or5h26b, Or5h27, Or5h27b, Or5i1, Or5j1, Or5k14, Or5k15, Or5k16, Or5k17, Or5k3, Or5k8,
Or5l13, Or5l14b, Or5m10, Or5m10b, Or5m11, Or5m13, Or5m13b, Or5m3, Or5m5, Or5m8, Or5m9, Or5o1, Or5p1, Or5p4, Or5p5, Or5p50, Or5p52, Or5p53, Or5p56, Or5p58, Or5p59, Or5p5b, Or5p6, Or5p60b, Or5p60c,
Or5p60d, Or5p66, Or5p66b, Or5p68, Or5p69, Or5p69b, Or5p6b, Or5p72, Or5p73, Or5p76, Or5p76b, Or5p78, Or5p78c, Or5p79, Or5p80, Or5p81, Or5t16, Or5t18, Or5t5, Or5t5b, Or5t7, Or5t9, Or5t9b, Or5w1, Or5w11,
Or5w12, Or5w13, Or5w13b, Or5w14, Or5w15, Or5w16, Or5w17, Or5w18, Or5w19, Or5w20, Or5w22, Or5w8, Or5w8b, Or6aa1, Or6al1, Or6al2, Or6all1, Or6b1, Or6b13, Or6b2, Or6b3, Or6b6, Or6b9, Or6c1, Or6c1h,
Or6c2, Or6c201, Or6c202, Or6c202e, Or6c206, Or6c207, Or6c208, Or6c208b, Or6c211, Or6c212, Or6c213c, Or6c213f, Or6c214, Or6c214b, Or6c215, Or6c216, Or6c219, Or6c2b, Or6c3, Or6c33, Or6c33b, Or6c35, Or6c35d, Or6c35f, Or6c38,
Or6c3b, Or6c3d, Or6c63, Or6c66b, Or6c68, Or6c69, Or6c69b, Or6c69d, Or6c69e, Or6c6b, Or6c6f, Or6c6h, Or6c6i, Or6c7, Or6c70, Or6c74, Or6c75, Or6c76b, Or6c8, Or6c88, Or6d12, Or6d12b, Or6d12c, Or6d13, Or6d13b,
Or6d13c, Or6d14, Or6d15, Or6d15b, Or6e1, Or6f1, Or6f2, Or6k2, Or6k4, Or6k6, Or6n2, Or6s1, Or6x1, Or6z1, Or6z3, Or6z5, Or6z7, Or7a35, Or7a36, Or7a37, Or7a38, Or7a38b, Or7a38c, Or7a38d, Or7a38e,
Or7a39, Or7a41, Or7a44, Or7c19, Or7c70, Or7d10, Or7d11c, Or7d12, Or7d9, Or7e166, Or7e169, Or7e169c, Or7e171, Or7e171b, Or7e171d, Or7e173, Or7e173b, Or7e173d, Or7e174, Or7e176, Or7e176b, Or7e177, Or7e178, Or7g12, Or7g16,
Or7g17, Or7g18, Or7g20, Or7g21, Or7g22, Or7g23, Or7g23b, Or7g23c, Or7g23e, Or7g24, Or7g25, Or7g25c, Or7g26, Or7g26b, Or7g29, Or7g30, Or7g31, Or7g32, Or7g33, Or7g33c, Or7g34, Or7g34b, Or7g35, Or7g41, Or7g89,
Or7h7, Or7h7b, Or7h8, Or7r1, Or8a1, Or8a1b, Or8b1, Or8b101, Or8b101b, Or8b101c, Or8b101d, Or8b12, Or8b12c, Or8b12d, Or8b1b, Or8b1c, Or8b1d, Or8b3, Or8b35, Or8b37, Or8b39, Or8b3c, Or8b4, Or8b42, Or8b43,
Or8b43b, Or8b44, Or8b44b, Or8b45, Or8b46, Or8b46b, Or8b46c, Or8b46d, Or8b47, Or8b49, Or8b50, Or8b51, Or8b51b, Or8b52, Or8b53, Or8b53b, Or8b54b, Or8b54c, Or8b55, Or8b56, Or8b56g, Or8b57, Or8b59, Or8b8, Or8b9,
Or8c10, Or8c10b, Or8c11, Or8c13, Or8c15b, Or8c16, Or8c16c, Or8c17, Or8c18, Or8c19, Or8c20, Or8c9, Or8d4, Or8d6, Or8g17d, Or8g18c, Or8g18e, Or8g2, Or8g20, Or8g20b, Or8g20e, Or8g21, Or8g23, Or8g24, Or8g26,
Or8g26c, Or8g28, Or8g2c, Or8g30, Or8g34, Or8g34b, Or8g35, Or8g35b, Or8g36b, Or8g36c, Or8g37, Or8g37b, Or8g37c, Or8g4, Or8g50, Or8g50b, Or8g51, Or8g52, Or8g52b, Or8h10, Or8h10b, Or8h10c, Or8h11, Or8h6, Or8h7,
Or8h7b, Or8h9, Or8i2, Or8j3, Or8j3b, Or8k1, Or8k16, Or8k16b, Or8k20, Or8k22, Or8k23, Or8k24, Or8k25, Or8k27, Or8k3, Or8k30b, Or8k31, Or8k32, Or8k33, Or8k39, Or8k40, Or8s10, Or8s16, Or8s2, Or8s5,
Or8s8, Or8u10, Or8u3, Or8u8, Or8u9, Or8w1, Or8w1b, Or9a2, Or9a4, Or9e1, Or9e1b, Or9g10, Or9g19, Or9g20, Or9g3, Or9g4, Or9g4b, Or9i13, Or9i14, Or9i16, Or9i1b, Or9i2, Or9k2, Or9m1b, Or9m1l1,
Or9q1, Or9q2, Or9r3, Or9r3b, Or9r3c, Or9s13, Or9s14, Or9s14b, Or9s15, Or9s18, Or9s23, Or9s23b, Or9s27, Vom2r45, Vom2r46, Vom2r47

Genes annotated directly: involved in, IBA; IEA (7):
Or2w6, Or13c3b, Or2ak4e, Or12d2c, Or10d5b, Or2n1g, Or10d5jl

Identifier: GO:0050911
Synonyms: perception of smell, detection of chemical stimulus; perception of smell, sensory detection of chemical stimulus; perception of smell, sensory transduction of chemical stimulus; sensory detection of chemical stimulus during perception of smell; sensory detection of scent; sensory detection of smell
Parent terms: is a detection of chemical stimulus involved in sensory perception; part of sensory perception of smell
